Organism: Sus scrofa
Source: Gene Ontology annotations
Aspect: biological process
Evidence codes: IEA electronic annotation

Genes annotated directly (2):
- MFSD2A (MFSD2 lysolipid transporter A, lysophospholipid): involved in, IEA
- ABCA3 (ATP binding cassette subfamily A member 3): involved in, IEA

Further genes annotated to more specific terms (2):
ACSL3 SCARB1

GO term: regulation of phosphatidylcholine metabolic process
Any process that modulates the frequency, rate or extent of phosphatidylcholine metabolic process.
Identifier: GO:0150172
Parent terms: is a regulation of phospholipid metabolic process
Regulates: regulates phosphatidylcholine metabolic process
Child terms with annotated genes: regulation of phosphatidylcholine catabolic process (1); regulation of phosphatidylcholine biosynthetic process (1)
